GO term: purine ribonucleoside catabolic process
Species: Homo sapiens
Database: Gene Ontology annotations
Description: The chemical reactions and pathways resulting in the breakdown of any purine ribonucleoside, a nucleoside in which purine base is linked to a ribose (beta-D-ribofuranose) molecule.
Identifier: GO:0046130
Synonyms: purine ribonucleoside breakdown; purine ribonucleoside catabolism; purine ribonucleoside degradation
Parent terms: is a purine nucleoside catabolic process; is a ribonucleoside catabolic process; is a purine ribonucleoside metabolic process
Child terms with annotated genes: inosine catabolic process (2); adenosine catabolic process (4); guanosine-containing compound catabolic process (1)
Aspect: biological process
Evidence codes: IDA direct assay

Genes annotated directly (1):
- ENPP4 (ectonucleotide pyrophosphatase/phosphodiesterase 4): involved in, IDA PMID:22995898

Further genes annotated to more specific terms (5):
XDH ADA ADA2 MAPDA PNP
